Relations of Homo sapiens AMMECR1L in MSigDB transcription factor motif sets, through Pathway Commons

AMMECR1L has its expression controlled by ARNT; ATF4; CEBPD; CUX1; EGR1; EGR4; GTF3A; HAND1; HOXA5; LEF1; MAX; MAZ; MECOM; MYC; NR1H4; PAX4; TCF3; TCF4; ZIC2.